lymphocyte adhesion to endothelial cell of high endothelial venule
Rattus norvegicus, Gene Ontology annotations

The attachment of a lymphocyte to an endothelial cell of a high endothelial venule (HEV) via adhesion molecules. A HEV cell is an endothelial cell that is cuboidal, expresses leukocyte-specific receptors, and allows for passage of lymphocytes into bloodstream.

Identifier: GO:0036339
Synonyms: lymphocyte adhesion to HEV cell; lymphocyte adhesion to high endothelial venule
Parent terms: is a leukocyte adhesion to vascular endothelial cell
Aspect: biological process
Evidence codes: ISO sequence orthology

Genes annotated directly (1):
- Ext1 (exostosin glycosyltransferase 1): acts upstream of or within, ISO
